Organism: Homo sapiens
Source: Enrichr library GTEx Tissues V8 2023
Set type: genes expressed above or below average in a tissue or tissue sample
Resource: https://gtexportal.org/home/

Up-regulated or higher (100):
ACBD7 APC ASIC2 ATOH7 BRINP2 C1QL3 C2CD4C C2orf80 CA11 CAMK2N1 CCK CDH9 CNTN5 COX6A1 CREG2 CSPG5 CTNNA2 CTNND2 DEAF1 DLG2 DLX1 DOK6 DPP10 DRD5 ELFN2
ENC1 ENHO EPHA5 ERC2 FAM171B FAM81A FEZF2 FREM3 GABRA2 GABRA3 GAD1 GAP43 GDA GPM6A GRIN3A GSG1L2 HPCAL4 HSD11B1L IDS KCNC2 KCNN1 KCTD16 LHX2 LRRC53 MAP2
MAPK8IP2 MEIS3 MPPED1 MT3 MYRIP NANOS3 NCAM2 NCAN NCS1 NPTXR NRCAM NRG3 NRSN1 NSMF NXPH2 OLFM1 OSTN PCDH11Y PGM2L1 PHF24 PLPPR5 PNMA2 PPP4R4 PTER RAB6B
RAPGEF4 RASL10A RNF182 SCG3 SCN3B SERPINI1 SFXN5 SHANK1 SHC3 SLC25A18 SLC35F1 SLC39A12 SLC4A10 SLC6A1 SMIM10L2A STOX1 STUM SYN2 SYT16 SYT17 TFPT TMEM160 TNR TSPOAP1 WSB2

Gene list: Brain - Anterior Cingulate Cortex (BA24) Male 40-49
